Disease: hypoplastic left heart syndrome
Species: Homo sapiens
Database: GenCC gene-disease validity submissions
Identifier: MONDO:0004933

Genes (1):
- DENND5B (DENN domain containing 5B): limited (autosomal dominant, Ambry Genetics)
